# FAD-dependent H3K4me/H3K4me3 demethylase activity

Organism: Homo sapiens
Source: Gene Ontology annotations
Aspect: molecular function
Evidence codes: EXP inferred from experiment; IBA biological aspect of ancestor; IDA direct assay; IEA electronic annotation

Catalysis of the removal of a methyl group from a di- or a monomethyl-lysine residue at position 4 of the histone H3 protein. This is a flavin adenine dinucleotide (FAD)-dependent amine oxidation reaction.

Genes annotated directly (2):
- KDM1A (lysine demethylase 1A): enables, EXP PMID:15620353; EXP PMID:15811342; EXP PMID:20164337; IDA PMID:20228790; 4 more
- KDM1B (lysine demethylase 1B): enables, IDA PMID:23260659; IDA PMID:23266887; IDA PMID:23357850; EXP PMID:30970244; 2 more

Complexes and other annotated entities (3):
- CoREST transcriptional corepressor complex, RCOR1-HDAC1 variant: enables, IDA PMID:32101746
- CoREST transcriptional corepressor complex, RCOR3-HDAC1 variant: enables, IDA PMID:32101746
- CoREST transcriptional corepressor complex, RCOR3-HDAC2 variant: enables, IDA PMID:32101746

Identifier: GO:0140682
Synonyms: histone H3-di/monomethyl-lysine-4 FAD-dependent demethylase activity
Parent terms: is a oxidoreductase activity, acting on paired donors, with incorporation or reduction of molecular oxygen; is a histone H3K4 demethylase activity
